Organism: Homo sapiens
Source: DisGeNET, all sources
Class: Disease or Syndrome

Score 0.3 or more (1):
GLA

Score 0.1 to 0.3 (4):
GLB1, NAGA, AGA, RPL36A-HNRNPH2

Score below 0.1, mostly text-mined (103):
GAL, NOS3, UGCG, ELF3, GAA, IDS, TTR, COL4A1, F5, ICAM1, LAMP2, NOS2, NOTCH3, ABCB1, TGFB1, TNF, UMOD, VEGFA, TBC1D9, ACTB, AGT, AMBP, APOE, ARSA, ARSB,
BTK, CD80, SCARB2, CRP, CTH, DPP4, EPHA3, F10, FOS, G6PC1, G6PD, SFN, GUSB, HNRNPA1, HNRNPA2B1, HSPA1A, HSPA1B, HSPA2, IDUA, IL1A, IL4, IL6, IL10, LAMP1, LCN2,
LGALS3, LRP2, MANBA, MEFV, MPO, MYO5B, NAIP, NOS1, NOTCH1, NT5E, PECAM1, PODXL, PON1, PPBP, CTSA, PTGDS, RPS27, SELE, SI, SMPD1, SOD2, SOX2, HNF1B, PRDX2, TLR4,
TNNT1, TTK, VCAM1, VDR, VWF, NPHS2, CTSF, CDK5R1, MGAM, ADIPOQ, RAPGEF5, SYNPO, MLC1, MCF2L, DAAM2, SMUG1, PRKAG2, UGT1A1, CHDH, IGAN1, INF2, ACD, ATAD1, C16orf82, MPEG1,
MIR126, MIR423, MIR451A

Disease: Fabry Disease
UMLS: C0002986
